ZNF551 (zinc finger protein 551)
Homo sapiens, ChEA3 tissue library, urinary

Content: genes co-expressed with the factor in samples of this tissue

Co-expressed genes (300):
ZNF587B, ZSCAN29, ZNF776, RBM12B, ZNF507, ZNF543, ZNF121, TAF1D, ZNF814, ZFP82, SENP5, ZNF417, ZNF587, ZNF549, ZNF544, FLVCR1, ZNF561, ZNF525, ZNF264, ZNF8, ZNF28, PSMD10P1, GDAP2, ZNF606, ZNF772,
ZNF320, ZNF321P, ACVR2B, ZNF107, S100PBP, POU2F1, AQR, ZFP14, INTS6, ZNF100, ZNF329, ZNF714, ADNP, IPO5P1, PPARGC1B, RP11-114M5.1, MGA, ZNF749, ZNF614, ZNF708, ZNF440, ZNF207, AVL9, SRP72P2, ZFP30,
UBN2, ZNF451, ZNF616, THADA, LCOR, ZBTB37, CRLF3, ZNF813, ZNF260, ZNF552, ZNF134, RNF169, RP11-124L9.1, DDI2, MCM9, ZNF808, ZNF17, RP11-474L11.5, ZNF790, CPSF2, SLX4IP, ZNF765, SUV39H2, ZNF562, SMG1,
SUZ12P1, ZNF619, ZNF283, ZNF268, ZNF284, ZNF548, ABI2, ZNF850, ANGEL2, ZNF234, FZD3, MTX3, ZNF559, ZNF649, ARL17B, DCP2, CTD-2192J16.20, ICE2, ZNF678, RSKR, ZNF460, ARIH1, ZNF530, ZNF799, RP3-472M2.2,
ZNF66, DCLRE1C, USP49, TTPAL, ZNF254, SFT2D2, ALMS1, NUFIP2, ZNF586, RP1-315G1.1, TOR1AIP2, PRR14L, ALG10B, LIG3, LIMD1, ZNF235, POM121L7P, ZNF681, USP46, ZKSCAN1, ZNF43, MAPKAPK5, ZNF195, ZNF20, ZNF568,
RP11-75A9.3, ZNF605, NHLRC2, CTDSPL2, PGAP1, BPTF, ZNF197, POU5F1P4, GPATCH2L, ZNF682, OMG, RP11-631M21.7, ZNF600, ZNF439, NAPB, ARFGEF3, TRMT5, TUBGCP4, NEU3, ZNF786, NPIPB4, KANSL1, POMK, RBM12, PURB,
ZNF623, ZNF724, NSD3, AC002543.2, GK5, TRMT44, ZNF738, KRR1P1, ZNF514, MAVS, SYDE2, ZNF426, ZNF780B, AC074141.3, DPH6, SPDYE2, ZNF141, ZNF397, BAG4, COA1, SLC35E2A, RC3H1, ALOX12P2, ZNF528, RP11-420K14.6,
RBAK, USP6NL, RP1-168P16.3, ZNF611, RP11-11M20.2, NKPD1, DLEU1, ZMYM2, NRBF2P5, UBAP1L, RP11-22B10.3, SIDT1, USP31, ZNF846, ZNF566, TRIM13, RP11-420K10.1, METTL8, ZZZ3, MAK, NKTR, DCAF16, NAA25, LHX4, ZNF286B,
BMPR1A, GAN, ZNF529, RP11-428G5.7, ZNF726, ZNF573, SMYD4, SOCS7, MLH3, RBM28, SPICE1, ZNF26, DIS3L, FNTA, PROX2, TMEM170A, ZNF652, ZNF577, ZNF610, PLEKHH1, POLR2J3, ZNF558, OTUD3, ZNF567, MRPS30,
PCDHGB8P, ALG14, CEP97, VHL, WASH5P, TSEN2, BTBD7, ZNF875, ZNF398, NF1, PANK3, GS1-124K5.2, ZNF273, MBTD1, BORCS5, CATSPER2, SMG1P1, ZNF253, LINC02210, ZNF621, KNOP1, ZNF266, TTYH1, OTUD7B, SLC60A2,
POGK, SPDYE8, ZNF224, BRI3BPP1, ZNF37BP, RP11-1023L17.1, ATF7IP, DDX18P5, CTD-2245F17.3, CLHC1, ZNF546, ZNF805, CTB-78O21.1, ZSCAN25, GPR63, TET3, C6orf163, ZNF836, CACUL1, ARID2, TAS2R4, CTD-2062A1.2, DDX52, ZNF675, EP400P1,
BEND3, ZNF557, PUS7L, RPL32P3, MTPAP, ZNF506, ZNF431, VMAC, ARID1B, SLC30A6, ZNF93, LRRC37A2, SCYL3, ORC2, ZFX, ZNF493, ZNF429, VIRMA, POLR1A, LATS1, ANKMY1, ZNF607, ZNF736, ZNF430, AP004289.1
